GO term: cytokine production
Species: Gallus gallus
Database: Gene Ontology annotations
Description: The appearance of a cytokine due to biosynthesis or secretion following a cellular stimulus, resulting in an increase in its intracellular or extracellular levels.
Identifier: GO:0001816
Parent terms: is a gene expression; is a multicellular organismal process
Child terms with annotated genes: vascular endothelial growth factor production (3); transforming growth factor beta production (5); fibroblast growth factor production (1); cytokine precursor processing (3)
Aspect: biological process
Evidence codes: TAS traceable author statement

Genes annotated directly (1):
- LITAF (lipopolysaccharide induced TNF factor): involved in, TAS PMID:18539728

Further genes annotated to more specific terms (12):
ADAM17 FOSL2 FURIN HIF1A IL6 IL6R ITGAV ITGB6 JUN LTBP1 PCSK5 SHH
